Organism: Homo sapiens
Source: miEAA, MNDR precursor

microRNAs (1):
- hsa-mir-141

microRNA set: Hirschsprung disease
